Organism: Homo sapiens
Source: Rat Genome Database disease ontology annotations
Evidence codes: IAGP association of genotype and phenotype

Genes annotated directly (1):
- BBS2: IAGP from ClinVar PMID:11285252; IAGP from ClinVar PMID:11567139

Disease: Bardet-Biedl Syndrome 1/2, Digenic
Identifier: DOID:9003383
Parent terms: is a Bardet-Biedl syndrome 1; is a Bardet-Biedl syndrome 2
